Organism: Sus scrofa
Source: Gene Ontology annotations
Aspect: biological process
Evidence codes: IEA electronic annotation

Genes annotated directly: involved in, IEA (5):
- PRKCH (protein kinase C eta)
- PLAG1 (PLAG1 zinc finger)
- IL6 (interleukin 6)
- PRKCI (protein kinase C iota)
- TNF (tumor necrosis factor)

GO term: positive regulation of glial cell proliferation
Any process that activates or increases the rate or extent of glial cell proliferation.
Identifier: GO:0060252
Parent terms: is a positive regulation of cell population proliferation; is a positive regulation of gliogenesis; is a regulation of glial cell proliferation
Regulates: positively regulates glial cell proliferation
